Organism: Rattus norvegicus
Source: Rat Genome Database disease ontology annotations
Evidence codes: IAGP association of genotype and phenotype; IDA direct assay; IEP expression pattern; IMP mutant phenotype; ISO sequence orthology

Genes annotated directly (294):
- Abcb1a: ISO PMID:19654309
- Abcb1b: ISO from CTD PMID:14633655; ISO PMID:19654309
- Abcg2: ISO from CTD PMID:22767648
- Acsl1: ISO from CTD PMID:16316942
- Actb: ISO from CTD PMID:16316942
- Actg1: ISO from CTD PMID:16316942
- Actn4: ISO from CTD PMID:12376462
- Adcy5: ISO from CTD PMID:12376462
- Adipoq: disease progression, ISO PMID:19447866 | treatment, IEP PMID:22246620
- Afp: ISO from CTD PMID:16322315
- Agt: treatment, IDA PMID:20837666
- Agtr1a: IEP PMID:18421211; ISO from CTD PMID:8389152
- Agtr2: ISO from CTD PMID:8389152
- Akt1: ISO PMID:17210696
- Akt2: ISO PMID:17210696
- Alcam: IEP PMID:16316942; ISO from CTD PMID:16316942
- Alox5ap: IEP PMID:18959458
- Antxr1 (ANTXR cell adhesion molecule 1): disease progression, ISO PMID:22085271
- Anxa1: IEP PMID:16316942; ISO from CTD PMID:12376462
- Anxa4 (annexin A4): ISO from CTD PMID:16316942
- Apaf1: IDA PMID:14973070
- Apoe: ISO PMID:22469977
- Aqp1: ISO from CTD PMID:12376462
- Ar: IEP PMID:12150826
- Areg: IEP PMID:18421211; ISO PMID:10225449
- Arhgap5: IEP PMID:10939588 | disease progression, ISO PMID:19703301
- Atp5if1: ISO from CTD PMID:12376462
- Aurka: ISO from CTD PMID:12124350
- Bad: severity, IEP PMID:20732338 | treatment, IDA PMID:23404339
- Bak1: ISO PMID:19222350
- Bard1: ISO PMID:18443292
- Basp1: ISO from CTD PMID:12376462
- Bax: severity, IEP PMID:20732338 | treatment, IDA PMID:23404339
- Bcl2: treatment, IDA PMID:22668016; IDA PMID:23404339
- Bcl2l1: treatment, IDA PMID:23404339
- Bgn: ISO from CTD PMID:35234341
- Brca1: IEP PMID:12203372; ISO from CTD PMID:12203372; ISO PMID:17505536 | susceptibility, ISO PMID:18443292
- Bst2: ISO PMID:23806386 | disease progression, ISO PMID:23806386
- Ca9: IEP PMID:17280655
- Cad: disease progression, IEP PMID:6030068
- Capzb: ISO from CTD PMID:16316942
- Cask: ISO from CTD PMID:12376462
- Casp1: treatment, ISO PMID:10557324
- Casp3 (caspase 3): severity, IEP PMID:20732338 | treatment, IDA PMID:23404339; IDA PMID:26699876
- Casp7: treatment, IDA PMID:23404339; IDA PMID:26699876; ISO PMID:23979166
- Casp8: severity, IEP PMID:20732338
- Casp9: IDA PMID:17297389; ISO PMID:20012353 | severity, IEP PMID:20732338 | treatment, IDA PMID:26699876
- Cav1: ISO PMID:9685399 | onset, ISO PMID:15355971 | treatment, ISO PMID:15334058
- Ccna2: ISO PMID:10713672
- Ccnb1: ISO PMID:11146550
- Ccnd1: IEP PMID:12376462; IEP PMID:12602925; IEP PMID:12649181; 3 more
- Ccnd3: IEP PMID:16311245; ISO PMID:12853979
- Ccne1 (cyclin E1): IEP PMID:12602925; IEP PMID:12649181
- Ccnh: IEP PMID:12606953; ISO from CTD PMID:12606953
- Ccr3: ISO PMID:21621198
- Ccr5: ISO PMID:14597737; ISO PMID:22637726
- Cd274: treatment, IDA PMID:29043842
- Cd40: ISO PMID:21137078
- Cd44: ISO from CTD PMID:21283680
- Cdc25a: ISO PMID:16951165; ISO PMID:17283130; ISO PMID:17638870
- Cdc42: ISO from CTD PMID:16316942
- Cdh1: ISO from CTD PMID:16316942
- Cdh13 (cadherin 13): ISO PMID:18316604 | severity, ISO PMID:18316604
- Cdk2: ISO PMID:16924466
- Cdk4: IEP PMID:14522882; ISO from CTD PMID:12376462 | susceptibility, ISO PMID:16413469
- Cdk6: ISO from CTD PMID:25221644
- Cdkl2: ISO from CTD PMID:25333262
- Cdkn1b: IEP PMID:15844214 | treatment, IDA PMID:22651929
- Cdkn2a: IEP PMID:20681787 | disease progression, ISO PMID:18060046
- Cdkn2a_v1: disease progression, ISO PMID:18060046
- Cdkn2a_v2: disease progression, ISO PMID:18060046
- Cds1: ISO from CTD PMID:16316942
- Clu: disease progression, ISO PMID:23099883
- Cnn3: ISO from CTD PMID:12376462
- Col18a1: severity, IDA PMID:10766159
- Col5a1 (collagen type V alpha 1 chain): ISO from CTD PMID:12376462
- Csf1: ISO PMID:15205327
- Csn2 (casein beta): IEP PMID:16316942; ISO from CTD PMID:16316942
- Csn3: IEP PMID:16316942; ISO from CTD PMID:16316942
- Csnk2a1: IEP PMID:11827167; ISO PMID:11827167
- Ctnnb1: ISO PMID:17510243; ISO PMID:18060046
- Dbi: ISO from CTD PMID:12376462
- Ddr1: ISO from CTD PMID:21283680; ISO PMID:29298894
- Des: ISO from CTD PMID:12376462
- Dio1: IDA PMID:11765219
- Dnmt3b (DNA methyltransferase 3 beta): treatment, IEP PMID:24447120
- Dusp1: treatment, ISO PMID:20837666
- Dusp6: ISO from CTD PMID:16316942
- Eef1a1: ISO from CTD PMID:12376462
- Efemp1: ISO from CTD PMID:12376462
- Egfr: ISO PMID:17203220; ISO from CTD PMID:2523869
- Eif5a: ISO from CTD PMID:16316942
- Eno1: ISO from CTD PMID:12376462
- Epcam: ISO from CTD PMID:16316942
- Ephx1: ISO from CTD PMID:12376462
- Epo: treatment, IMP PMID:12118093
- Epor: treatment, IMP PMID:12118093
- Erbb2: IDA PMID:12150826; IDA PMID:1913683; ISO PMID:17203220; 1 more
- Erbb3: ISO PMID:17203220
- Erbb4: ISO PMID:17203220
- Esr1: IEP PMID:15637090; ISO PMID:11759285; ISO from CTD PMID:15637090 | susceptibility, ISO PMID:18055862
- Esr2: IEP PMID:15637090; ISO from CTD PMID:15637090 | treatment, IDA PMID:24078029
- Ezr: ISO from CTD PMID:12376462
- F11r: ISO PMID:22120722
- Fabp4: ISO from CTD PMID:16316942
- Fas: ISO PMID:18094967
- Fbxo10: IEP PMID:17404222
- Fgf10: IEP PMID:18421211
- Fgf7: ISO PMID:9000125
- Fgf8: ISO PMID:9840935
- Flt3: ISO PMID:10498246
- Fn1 (fibronectin 1): ISO from CTD PMID:12376462
- Frmpd1: IEP PMID:17404222
- Furin: ISO from CTD PMID:12376462
- G0s2 (G0/G1switch 2): ISO from CTD PMID:16316942
- Gata3: ISO from CTD PMID:16316942
- Gatm: ISO from CTD PMID:16316942
- Gda: ISO from CTD PMID:12376462
- Ggt1: ISO from CTD PMID:12376462
- Gh1: IMP PMID:17584969; ISO from CTD PMID:12082019; ISO from CTD PMID:15528971 | treatment, IDA PMID:6139974
- Gnai2: ISO from CTD PMID:16316942
- Gsk3b: treatment, IDA PMID:28810530
- Gsn: IEP PMID:8895730
- Gss: ISO from CTD PMID:12376462
- H19: IEP PMID:15170812
- H2ax: treatment, ISO PMID:22384017
- H3f3b: ISO from CTD PMID:16316942
- Hba-a1 (hemoglobin alpha, adult chain 1): ISO from CTD PMID:12376462
- Hif1a: treatment, IDA PMID:17280655
- Hmox1: ISO from CTD PMID:16319139 | treatment, IDA PMID:23215791
- Hnrnpa1 (heterogeneous nuclear ribonucleoprotein A1): ISO from CTD PMID:16316942
- Hnrnpab: ISO from CTD PMID:15538050
- Hp: treatment, IDA PMID:23880232
- Hras: IAGP PMID:19652463; ISO from CTD PMID:11376698
- Id1: ISO from CTD PMID:21283680
- Id3: ISO from CTD PMID:12376462
- Id4: ISO from CTD PMID:14633621
- Igf1: ISO from CTD PMID:15217511; ISO PMID:23342276
- Il10: ISO from CTD PMID:14999141
- Il18bp: IEP PMID:18959458
- Il1rn: treatment, ISO PMID:21890879
- Il6st: ISO from CTD PMID:12606953
- Ilk: ISO PMID:11704830
- Insig1: ISO from CTD PMID:12376462
- Itgb3 (integrin subunit beta 3): IEP PMID:22022542
- Kdr (kinase insert domain receptor): IDA PMID:15170218; ISO PMID:19888452
- Kit: IAGP PMID:18445266
- Kitlg (KIT ligand): ISO from CTD PMID:16316942
- Krt5: ISO from CTD PMID:12376462
- Krt7: IEP PMID:8570173
- Krt71: ISO from CTD PMID:16316942
- Lep: treatment, IEP PMID:22246620
- Lgals7: ISO from CTD PMID:16316942
- Lhcgr: IMP PMID:15044717
- Lin7a: ISO from CTD PMID:12376462
- Lnpep: IEP PMID:16619500; ISO from CTD PMID:16619500
- Lpl: ISO from CTD PMID:12376462
- Lsr: ISO from CTD PMID:12376462
- Map2k3: ISO PMID:24233520
- Map2k7: ISO from CTD PMID:21317887
- Mapk1: treatment, IDA PMID:29435821
- Mapk3: treatment, IDA PMID:29435821
- Mdh2: ISO from CTD PMID:12376462
- Mgp: ISO from CTD PMID:12376462
- Mif: ISO from CTD PMID:12376462
- Mir155: ISO PMID:20354188; ISO PMID:29643534
- Mmp1: treatment, ISO PMID:19622769
- Mmp13: severity, ISO PMID:18698413
- Mmp15: ISO PMID:15895410
- Mmp2: IEP PMID:19725228; ISO from CTD PMID:28574600 | treatment, ISO PMID:23359979
- Mmp3: IMP PMID:10428026
- Mmp7: onset, ISO PMID:9850086
- Mmp9: IEP PMID:19725228; ISO from CTD PMID:21283680 | treatment, ISO PMID:23359979
- Mpzl1: ISO from CTD PMID:16316942
- Mrc2: ISO from CTD PMID:16316942
- mt-Co1 (cytochrome c oxidase I, mitochondrial): ISO from CTD PMID:12376462
- Mtor: IMP PMID:22349822
- Muc1: treatment, ISO PMID:23015160
- Myc: treatment, ISO PMID:22384017
- Ncoa1: ISO from CTD PMID:21080969
- Nfe2l2: treatment, IEP PMID:22072621
- Notch4: ISO PMID:15531924
- Nsmf: ISO from CTD PMID:12376462
- Nudt1: IEP PMID:12036445
- Oxt: ISO from CTD PMID:15089975
- Padi4: ISO from CTD PMID:12376462
- Pak4: ISO PMID:20697354
- Parp1: treatment, IDA PMID:23404339
- Pcna: IEP PMID:2567593
- Pcp4: IEP PMID:19480007
- Pdgfa: IEP PMID:12376462; IEP PMID:16316942; ISO from CTD PMID:12376462
- Pebp1: ISO from CTD PMID:12376462
- Pgam1: ISO from CTD PMID:16316942
- Pgr (progesterone receptor): ISO from CTD PMID:15637090
- Phb1: IEP PMID:12376462; ISO from CTD PMID:12376462
- Pik3r1: ISO from CTD PMID:12606953
- Pin1: IEP PMID:22064478
- Pkm: ISO from CTD PMID:16316942
- Plau: disease progression, IMP PMID:18052026
- Plk2: IEP PMID:12376462; ISO from CTD PMID:12376462
- Ppara: ISO from CTD PMID:11137312
- Prdx2: ISO from CTD PMID:16316942
- Prl: ISO from CTD PMID:16316942
- Prlr: IEP PMID:16316942; ISO from CTD PMID:16316942
- Psma4 (proteasome 20S subunit alpha 4): ISO from CTD PMID:16316942
- Psme1: ISO from CTD PMID:16316942
- Ptbp1 (polypyrimidine tract binding protein 1): ISO from CTD PMID:12376462
- Pten: onset, ISO PMID:18381417
- Ptger1: ISO from CTD PMID:11751431
- Ptgs2 (prostaglandin-endoperoxide synthase 2): IEP PMID:21623034; IMP PMID:18279516; ISO PMID:18676768
- Ptk2: IMP PMID:15930288; ISO from CTD PMID:24809783 | disease progression, ISO PMID:18056629
- Ptn: ISO from CTD PMID:16316942
- Ptprb: treatment, ISO PMID:23899555
- Ran: ISO from CTD PMID:12376462
- Rasa1: ISO from CTD PMID:12606953
- Rasgrf2: ISO from CTD PMID:12606953
- Rb1: ISO from CTD PMID:14522882
- Rbp1: IEP PMID:12376462; ISO from CTD PMID:12376462
- Rbp4: IEP PMID:16316942; ISO from CTD PMID:16316942
- Rcn1 (reticulocalbin 1): ISO from CTD PMID:16316942
- Rela: ISO PMID:16288051
- Relb: ISO PMID:16260626
- Rnpep: IEP PMID:16619500; ISO from CTD PMID:16619500
- Rpl3: ISO from CTD PMID:16316942
- Rpl6: ISO from CTD PMID:12376462
- Rps14 (ribosomal protein S14): ISO from CTD PMID:16316942
- Runx1: IEP PMID:29435983
- Rxra: IMP PMID:16344269
- S100a6: ISO from CTD PMID:16316942
- S1pr1 (sphingosine-1-phosphate receptor 1): ISO from CTD PMID:12376462
- Scarb1: ISO from CTD PMID:12376462
- Scd: ISO from CTD PMID:12376462
- Selenop: ISO from CTD PMID:12376462
- Setd2: IEP PMID:27766425
- Sgk1: ISO from CTD PMID:16316942
- Shc1: IEP PMID:31202267 | ameliorates, IMP PMID:31202267
- Shc1<em6Mcwi>: ameliorates, IMP PMID:31202267
- Slc12a2: ISO from CTD PMID:12376462
- Slc25a10: ISO from CTD PMID:12376462
- Sncg: ISO from CTD PMID:16316942
- Snrpd3: ISO from CTD PMID:16316942
- Snx9: IEP PMID:27766425
- Socs1 (suppressor of cytokine signaling 1): ISO PMID:18381452; ISO PMID:20354188
- Socs3 (suppressor of cytokine signaling 3): ISO PMID:18381452
- Sod2: ISO from CTD PMID:23964924
- Sox9: ISO from CTD PMID:16316942
- Spint2: ISO from CTD PMID:16316942
- Spp1: ISO from CTD PMID:15318939
- Srsf2 (serine and arginine rich splicing factor 2): ISO from CTD PMID:16316942
- Stat1: ISO PMID:11325527
- Stat3: IEP PMID:16316942; ISO from CTD PMID:16316942; ISO PMID:17483332
- Stat5a: IEP PMID:12376462; IEP PMID:15609129; IEP PMID:16316942; 3 more | susceptibility, ISO PMID:12082622
- Stat6: ISO PMID:11086031
- Stc2: IEP PMID:18959458
- Stmn1: ISO from CTD PMID:12376462
- Tdg: ISO PMID:9794235
- Terc: ISO PMID:9857231
- Tf: ISO from CTD PMID:16316942
- Tff1: ISO from CTD PMID:21283680
- Tgfa: ISO from CTD PMID:8603490
- Tgfb1 (transforming growth factor, beta 1): ISO PMID:8466857
- Tgfbr1: ISO PMID:12808151
- Tgfbr2: ISO PMID:12808151
- Thbs1: IEP PMID:15459484
- Thrsp: ISO from CTD PMID:16316942
- Tkt: ISO from CTD PMID:12376462
- Tle4: ISO from CTD PMID:12376462
- Tnf: ISO PMID:19755514
- Tnfrsf10b: ISO PMID:17671220
- Tnfsf10: ISO from CTD PMID:21252285
- Tp53: IEP PMID:17470299; ISO from CTD PMID:24809783 | disease progression, ISO PMID:18092324
- Tpm3: ISO from CTD PMID:12376462
- Trps1: ISO from CTD PMID:16316942
- Tsc22d1: ISO from CTD PMID:16316942
- Tubb2b: ISO from CTD PMID:12376462
- Txnip: severity, IEP PMID:15170812
- Tyms: IMP PMID:9635926
- Ube2i: ISO PMID:15735760; ISO from CTD PMID:16316942
- Ucp2: ISO from CTD PMID:16316942
- Vamp8: ISO from CTD PMID:16316942
- Vdr: ISO PMID:15333467
- Vegfa: treatment, ISO PMID:21890879
- Wnt1: ISO PMID:8065359; ISO PMID:9419423
- Wnt2: ISO PMID:8065359; ISO PMID:9419423
- Wnt3: ISO PMID:9419423
- Wnt3a: ISO PMID:8065359; ISO PMID:9419423
- Wnt5b (Wnt family member 5B): ISO PMID:8065359
- Wnt6: ISO PMID:9419423
- Wnt7a: ISO PMID:8065359; ISO PMID:9419423
- Wnt7b: ISO PMID:8065359
- Xdh: ISO from CTD PMID:12376462
- Xiap (X-linked inhibitor of apoptosis): ISO from CTD PMID:12766084
- Xrcc3: ISO from CTD PMID:21283680
- Ywhaz: ISO from CTD PMID:12376462

Shown not to apply (3):
- Wnt5b : no association, ISO PMID:9419423
- Wnt6 : no association, ISO PMID:8065359
- Wnt7b : no association, ISO PMID:9419423

Disease: Experimental Mammary Neoplasms
Experimentally induced mammary neoplasms in animals to provide a model for studying human BREAST NEOPLASMS.
Identifier: DOID:9005233
Synonyms: Experimental Mammary Neoplasm
Parent terms: is a Animal Mammary Neoplasms; is a Experimental Neoplasms
